Relations of Homo sapiens TMUB1 in MSigDB transcription factor motif sets, through Pathway Commons

TMUB1 has its expression controlled by ELK1; GABPA; GABPB2; MAZ; MYC; SP1; TCF3.